# GO0030579 ubiquitin dependent smad protein catabolic process

Organism: Homo sapiens
Source: miEAA, miRWalk GO mature

microRNAs (13):
- hsa-miR-34a-5p
- hsa-miR-124-3p
- hsa-miR-186-5p
- hsa-miR-19b-3p
- hsa-miR-26b-5p
- hsa-miR-484
- hsa-miR-16-5p
- hsa-miR-98-5p
- hsa-let-7e-5p
- hsa-miR-30a-5p
- hsa-miR-122-5p
- hsa-let-7e
- hsa-miR-424-5p
